Organism: Homo sapiens
Source: Enrichr library Rummagene signatures
Set type: gene sets mined from supplementary tables of open-access papers
Resource: https://rummagene.com/

Labelled up (21):
SPC25, SLIT2, ASPM, MELK, NCAM1, CCNA2, CCNB2, CDK1, HMGCS2, UBE2C, SERPINF2, SOCS3, PLK1, BRCA1, NEK2, MYCN, ESPL1, ANGPTL4, RAD51, FGB, POLQ

Set: PMC10030116-elife-81926-supp2.xlsx-HFD TF UP-geneID
Study: PMC10030116
